Organism: Homo sapiens
Source: ChEA3 tissue library, all tissues
Content: genes co-expressed with the factor in samples of this tissue

Co-expressed genes (300):
LEF1, ZAP70, CD3E, IKZF1, ETS1, TMC8, ARHGEF1, CD6, ARHGAP45, PIK3IP1, AKNA, CD5, DGKA, NLRC5, CARMIL2, RASGRP2, CYTH1, CD247, EVL, RASAL3, RASA3, TMC6, ITK, KLF2, SUN2,
CD7, PIK3CD, PRKCH, CCDC88C, RASSF5, IL7R, CD28, DENND1C, TBC1D10C, JAK3, EEIG1, FGD3, NLRC3, ARHGAP30, SPOCK2, ACAP1, BCL11B, RBL2, GIMAP1-GIMAP5, CORO1A, TRAF3IP3, IL16, CTB-133G6.1, LRCH4, ATP2A3,
GIMAP5, GIMAP6, NLRP1, CHMP7, ARHGAP4, MLLT6, GIMAP1, FMNL1, PSD4, GVINP1, CDC42SE1, WIPF1, LIMD2, PGGHG, NOP53, DEF6, GPSM3, SEPTIN1, FYB1, CTD-2207O23.3, RIPOR2, ITGAL, FCMR, TNFRSF25, CARD11,
P2RY8, LDLRAP1, CCND3, KLF13, RNF166, CCR12P, UBASH3A, BTN3A1, SELPLG, GRK2, PTPRC, DOCK8, TRABD2A, PCED1B, GRK6, TMEM63A, DENND2D, HLA-E, SETD1B, RNF44, WAS, ATM, THEMIS, HCLS1, CCDC88B,
ITPKB, TAGAP, PACS1, STK4, CSK, HLA-B, GZMM, BTG1, SEMA4D, CAMK4, STAT5B, TXNIP, ABCA7, SMAP2, SASH3, ARHGAP9, BTN3A3, ADCY7, RGS14, RIN3, DOCK2, PSTPIP1, KDM2A, HLA-A, FAM78A,
SEPTIN9, CYLD, RAC2, SIGIRR, TRBC1, RASGRP1, ARHGEF18, SLFN5, AC013264.1, CORO7, NUP210, PBXIP1, APBB1IP, SLC7A6, EML3, RHOH, SAP25, SIPA1, ICAM3, SF1, PITPNM2, LCP2, INPP4A, DOCK10, SEPTIN6,
PLCB2, ADGRE5, GMIP, MYO1G, CACNA1I, FAM53B, STK10, JUNB, TRANK1, GRAPL, JADE2, LCK, C11orf21, STAT6, LAT, DPEP2, IL10RA, IKZF3, KRT72, LSP1, CASP8, CD4, CD37, CYFIP2, MAP4K1,
RAB43, ATP8B2, MOB3A, GPR174, NOTCH1, FLT3LG, PDE3B, HECA, STK38, TGFB1, ATXN7, TRAPPC14, CYTH4, PARVG, IPCEF1, ARRB2, TNFAIP3, PPM1M, TRAPPC10, CRTC3, NBEAL2, ARHGAP27, ARHGAP25, SH3BP1, CXCR4,
PIK3R5, LENG8, JAML, PTPN6, SSH2, TRBC2, UNC13D, XPO6, CHD3, R3HDM4, PDE7A, HDAC4, ABTB1, HLA-C, IRF1, LIME1, VSIR, TECPR1, LCP1, CRTC2, RUNX3, EVI2B, ARL4C, ZNF831, MYO1F,
FCHO1, RP11-1094M14.8, PASK, TRAV38-2DV8, SELL, ARID5A, NCKAP1L, IL17RA, DENND4B, TRAV20, PRKD2, S1PR4, PLCG1, SLC12A9, GIMAP4, CYTIP, FNBP1, KAT6A, TRBV10-3, DGKZ, KIF21B, CDC42EP3P1, SPN, TMEM131L, SLC12A6,
RCSD1, GIMAP8, DGKD, ASS1P5, MBNL1, TYK2, ERAP2, FLI1, CICP19, RNF213, DOK2, GCNT2P1, GRAP, SRRM2, RP11-298A10.1, RP11-747H7.1, ZNF562, CD53, ERN1, SYNRG, MARK2P8, LFNG, TMEM71, CCR7, MAP3K3,
RP11-1148O4.1, TESPA1, IL4R, TLE5, SLAMF6, MMP20, CCDC69, AL034550.1, PTK2B, CDC25B, CD1E, TRAT1, CD48, OXNAD1, COX4I1P1, OFD1P17, RP11-686D22.10, RP4-738P11.4, TUBB8P1, CSNK1G2, PHF12, RP11-420J11.1, MAN1A2P1, S1PR1, FYN

Transcription factor: TCF7 (transcription factor 7)
